Gene list: RPS3
Species: Homo sapiens
Database: Harmonizome dataset Pathway Commons Protein-Protein Interactions
Description: ribosomal protein S3. Ribosomes, the organelles that catalyze protein synthesis, consist of a small 40S subunit and a large 60S subunit. Together these subunits are composed of 4 RNA species and approximately 80 structurally distinct proteins. This gene encodes a ribosomal protein that is a component of the 40S subunit, where it forms part of the domain where translation is initiated. The protein belongs to the S3P family of ribosomal proteins. Studies of the mouse and rat proteins have demonstrated that the protein has an extraribosomal role as an endonuclease involved in the repair of UV-induced DNA damage. The protein appears to be located in both the cytoplasm and nucleus but not in the nucleolus. Higher levels of expression of this gene in colon adenocarcinomas and adenomatous polyps compared to adjacent normal colonic mucosa have been observed. This gene is co-transcribed with the small nucleolar RNA genes U15A and U15B, which are located in its first and fifth introns, respectively. As is typical for genes encoding ribosomal proteins, there are multiple processed pseudogenes of this gene dispersed through the genome. Multiple alternatively spliced transcript variants encoding different isoforms have been found for this gene. [provided by RefSeq, May 2012] (NCBI Entrez Gene Database, 6188)
Link: http://www.ncbi.nlm.nih.gov/gene/6188
Set type: interacting protein
Association: protein-protein associations from low-throughput or high-throughput protein-protein interaction data
Measurement: association by data aggregation

Genes (2538):
A1CF, AAK1, AAMP, AARD, AARS1, ABCD3, ABCE1, ABCF1, ABCF3, ABLIM1, ABLIM3, ABT1, ACACA, ACAD11, ACADM, ACADS, ACAT1, ACIN1, ACLY, ACO2, ACOT8, ACOT9, ACOX1, ACP1, ACSL5,
ACSM2B, ACSM3, ACTA1, ACTA2, ACTB, ACTBL2, ACTC1, ACTG1, ACTG2, ACTL6A, ACTN1, ACTN2, ACTN3, ACTN4, ACTR1A, ACTR1B, ACTR2, ACTR3, ADAMTSL4, ADAR, ADCY5, ADD1, ADD3, ADGRF5, ADNP,
AFDN, AFG2A, AFG2B, AFG3L2, AGBL1, AGL, AGO1, AGO2, AGO3, AGPAT5, AGRN, AHCTF1, AHCY, AHNAK, AHSA1, AIFM1, AIMP1, AIMP2, AK2, AKAP1, AKAP11, AKAP5, AKAP7, AKAP8, AKAP9,
AKR7A2, AKT1, ALB, ALDH18A1, ALDH1B1, ALDH2, ALDH3A2, ALDH8A1, ALDH9A1, ALDOA, ALDOC, ALKBH2, ALKBH5, ALKBH7, ALPI, ALYREF, AMPD1, ANAPC1, ANAPC5, ANK2, ANKFY1, ANKHD1, ANKRD17, ANKRD18A, ANKRD30B,
ANLN, ANP32A, ANP32B, ANXA1, ANXA2, ANXA4, ANXA6, ANXA7, AP1B1, AP1G2, AP2A1, AP2A2, AP2B1, AP2M1, AP2S1, AP3B1, AP3B2, AP3D1, APBB1IP, APEX1, API5, APOB, APOBEC3B, APOBEC3C, APOE,
APRT, APTX, AQR, ARAP1, ARCN1, ARF1, ARF3, ARF4, ARF5, ARFGEF2, ARG1, ARHGAP17, ARHGAP21, ARHGEF1, ARHGEF11, ARHGEF12, ARHGEF2, ARHGEF4, ARHGEF6, ARID1A, ARID3A, ARID3B, ARL2, ARNT, ARPC1A,
ARPC2, ARPC3, ARPC4, ARPC5, ARPC5L, ARR3, ARRB1, ARRB2, ARSB, ASAH1, ASB2, ASCC2, ASCC3, ASF1A, ASF1B, ASPH, ATAD3A, ATAD3B, ATF2, ATG16L1, ATG2A, ATG3, ATG4A, ATG4B, ATG7,
ATIC, ATM, ATP1A1, ATP1A2, ATP2A2, ATP5F1A, ATP5F1B, ATP5F1C, ATP5F1D, ATP5ME, ATP5MG, ATP5PB, ATP5PD, ATP5PO, ATP6V0D2, ATP6V1G2, ATP9A, ATR, ATRX, ATXN2L, AUH, AURKA, AURKB, AZGP1, AZI2,
AZU1, BABAM1, BAG4, BAIAP2L1, BANF1, BANK1, BAZ1A, BCAP31, BCAS2, BCKDHA, BCL2L2-PABPN1, BCL7C, BCLAF1, BEND5, BICD1, BLM, BLVRB, BMP2K, BMS1, BOLA2, BPIFC, BRD8, BRI3BP, BRIX1, BSN,
BTAF1, BTK, BUB1, BUB1B, BUB3, BUD23, BUD31, BYSL, BZW1, BZW2, C18orf32, C19orf53, C1QBP, C8orf33, CACNA1S, CACYBP, CAD, CALCOCO2, CALD1, CALM1, CALML5, CALR, CAMK1D, CAMK2D, CAMK2G,
CAMKK2, CAMSAP3, CAND1, CANX, CAPG, CAPN1, CAPNS1, CAPRIN1, CAPZA1, CAPZA2, CAPZB, CARM1, CASC3, CAT, CAVIN1, CAVIN3, CBL, CBLB, CBR1, CBR3, CBS, CBX3, CBX5, CCAR1, CCDC106,
CCDC124, CCDC59, CCDC86, CCDC88C, CCDC9, CCM2L, CCNB1, CCNT1, CCT2, CCT3, CCT4, CCT5, CCT6A, CCT7, CCT8, CD2AP, CD59, CD81, CDC16, CDC20, CDC23, CDC27, CDC37, CDC40, CDC42,
CDC5L, CDC73, CDH1, CDK1, CDK12, CDK13, CDK2, CDK2AP1, CDK3, CDK4, CDK5RAP2, CDK5RAP3, CDK7, CDK9, CDKN2AIP, CDSN, CEBPZ, CELF1, CELF2, CENPF, CENPV, CEP250, CEP57, CFAP410, CFL1,
CFL2, CGGBP1, CGN, CHAF1A, CHCHD1, CHCHD2, CHCHD3, CHD1L, CHD3, CHD4, CHD7, CHD8, CHEK1, CHERP, CHLSN, CHM, CHMP2A, CHMP4B, CHTF18, CHTOP, CHUK, CIRBP, CIZ1, CKAP4, CKAP5,
CKB, CLASP1, CLASP2, CLCF1, CLIC1, CLINT1, CLNS1A, CLP1, CLPB, CLTA, CLTB, CLTC, CLTCL1, CMAS, CMBL, CMSS1, CNBP, CNN1, CNN3, CNOT1, CNP, CNTRL, COA5, COA6, COASY,
COBLL1, COIL, COL17A1, COL8A1, COLGALT1, COPA, COPB1, COPB2, COPE, COPG1, COPG2, COPRS, COPS3, COPS5, COPS6, COQ8A, CORO1B, CORO1C, COX6C, COXFA4, CPAP, CPNE1, CPNE3, CPOX, CPSF1,
CPSF2, CPSF3, CPSF4, CPSF6, CPSF7, CPT1A, CRCP, CRK, CRKL, CRNKL1, CRYBG1, CRYZ, CSDE1, CSE1L, CSK, CSN2, CSNK1A1, CSNK1A1L, CSNK2A1, CSNK2A2, CSNK2B, CSTA, CSTB, CSTF1, CSTF2,
CSTF3, CTCF, CTNNA1, CTNNB1, CTNND1, CTPS1, CTSA, CTSD, CTSG, CTSH, CTTN, CUL1, CUL2, CUL3, CUL4A, CUL4B, CUL5, CUL9, CWC15, CWC22, CWC27, CWF19L1, CWF19L2, CYCS, CYFIP1,
CYFIP2, CYP2C8, CYP4Z2P, DAP3, DAPK3, DARS1, DARS2, DAZAP1, DBN1, DBR1, DCAF1, DCD, DCTN1, DCTN2, DCXR, DDA1, DDB1, DDB2, DDOST, DDR1, DDRGK1, DDX1, DDX17, DDX18, DDX19A,
DDX19B, DDX20, DDX21, DDX23, DDX24, DDX27, DDX28, DDX39A, DDX39B, DDX3X, DDX3Y, DDX41, DDX42, DDX46, DDX47, DDX5, DDX50, DDX54, DDX55, DDX56, DDX6, DECR1, DECR2, DEK, DENND3,
DEPDC7, DES, DGAT2L7P, DGKE, DGKZ, DHCR24, DHCR7, DHRS2, DHX15, DHX16, DHX30, DHX33, DHX36, DHX37, DHX38, DHX57, DHX8, DHX9, DIAPH1, DIAPH3, DICER1, DIDO1, DIMT1, DIS3, DIS3L2,
DKC1, DLAT, DLD, DLGAP4, DLST, DLX4, DMAP1, DNAAF4, DNAH1, DNAH2, DNAJA1, DNAJA2, DNAJB1, DNAJB11, DNAJC10, DNAJC13, DNAJC7, DNAJC9, DNM1L, DNM2, DNMT1, DNTTIP1, DOCK1, DOCK2, DOCK7,
DOCK8, DOK1, DOK6, DOK7, DPF2, DPM3, DPY30, DR1, DRAP1, DRG1, DSC1, DSC2, DSG1, DSG4, DSP, DST, DTYMK, DUS3L, DUT, DYNC1H1, DYNC1I2, DYNC1LI1, DYNC1LI2, DYNC2H1, DYNLL1,
DYNLT3, E2F3, EBNA1BP2, ECH1, ECPAS, EDC4, EEA1, EED, EEF1A1, EEF1A1P5, EEF1A2, EEF1B2, EEF1D, EEF1E1, EEF1G, EEF2, EEFSEC, EFTUD2, EGFR, EHD1, EHD4, EHHADH, EIF1AX, EIF2A, EIF2AK2,
EIF2AK4, EIF2B4, EIF2S1, EIF2S2, EIF2S3, EIF3A, EIF3B, EIF3C, EIF3CL, EIF3D, EIF3E, EIF3F, EIF3G, EIF3H, EIF3I, EIF3K, EIF3L, EIF3M, EIF4A1, EIF4A3, EIF4B, EIF4E, EIF4EBP3, EIF4G1, EIF4G2,
EIF4G3, EIF4H, EIF5, EIF5A, EIF5A2, EIF5B, EIF6, ELAVL1, ELF1, EMD, EMG1, EML4, ENAH, ENO1, ENO2, ENOX2, ENY2, EP400, EPB41, EPB41L1, EPB41L2, EPB41L3, EPB41L5, EPDR1, EPN1,
EPPK1, EPRS1, EPS15, EPS15L1, EPS8L2, ERCC4, ERH, ERI1, ERLIN1, ESD, ESF1, ESR1, ESR2, ESRP2, ESYT1, ESYT2, ETF1, ETV6, EWSR1, EXOC1, EXOC2, EXOC3, EXOC4, EXOC5, EXOC7,
EXOSC1, EXOSC10, EXOSC2, EXOSC3, EXOSC4, EXOSC5, EXOSC6, EXOSC7, EXOSC8, EXOSC9, EZR, F7, F8, FAF1, FAM120A, FAM151B, FAM91A1, FANCI, FAR1, FARP1, FARSA, FARSB, FASN, FASTKD2, FAU,
FBL, FBXL13, FBXO22, FBXO6, FCF1, FEN1, FER, FERMT1, FERMT3, FGFBP1, FHOD1, FIP1L1, FKBP4, FLCN, FLG, FLG2, FLII, FLNA, FLNB, FLNC, FLOT1, FMR1, FN1, FNIP1, FNTA,
FOLH1, FOXK1, FOXK2, FSCN1, FTO, FTSJ3, FUBP1, FUBP3, FUS, FXR1, FXR2, FYCO1, FYTTD1, G3BP1, G3BP2, GABARAP, GABARAPL1, GABARAPL2, GAK, GALK1, GANAB, GAPDH, GAR1, GARS1, GART,
GATAD2A, GATAD2B, GCC2, GCDH, GCN1, GDF15, GDI2, GEMIN2, GEMIN4, GEMIN5, GFAP, GFM1, GGH, GIGYF1, GLA, GLO1, GLRX3, GLUD1, GLYR1, GM2A, GMDS, GMFB, GMPPA, GMPS, GNA14,
GNAI3, GNB1, GNB1L, GNB2, GNB3, GNB4, GNL2, GNL3, GOLGA2, GOLGA3, GOLGA4, GOLGA7, GOLGB1, GP1BB, GPAM, GPATCH4, GPC4, GPC6, GPD2, GPI, GPKOW, GPRC5A, GRB2, GRB7, GRPEL1,
GRSF1, GRWD1, GSDME, GSK3A, GSK3B, GSN, GSPT1, GSTK1, GSTM1, GSTM3, GSTP1, GTF2B, GTF2E1, GTF2E2, GTF2I, GTF3C1, GTF3C2, GTF3C3, GTF3C4, GTF3C5, GTPBP1, GTPBP10, GTPBP2, GTPBP4, GUCY2F,
GUF1, GULP1, GVINP1, GYG1, GYS1, H1-0, H1-1, H1-10, H1-2, H1-3, H1-4, H1-5, H1-6, H2AC1, H2AC12, H2AC13, H2AC14, H2AC19, H2AC20, H2AC21, H2AC25, H2AC4, H2AC6, H2AC7, H2AJ,
H2AX, H2AZ2, H2BC1, H2BC11, H2BC12, H2BC12L, H2BC13, H2BC14, H2BC15, H2BC17, H2BC18, H2BC21, H2BC26, H2BC3, H2BC5, H2BC7, H2BC9, H3-3A, H3-4, H3C15, H3C2, H4C6, HACD3, HADH, HADHA,
HADHB, HARS1, HARS2, HAT1, HBA2, HBE1, HBG1, HBG2, HBS1L, HBZ, HCFC1, HCFC2, HDAC1, HDAC2, HDAC5, HDAC6, HDLBP, HEATR1, HEATR4, HEBP1, HELLS, HERC2, HERC5, HEXIM1, HEXIM2,
HIP1, HIP1R, HIRA, HK1, HK2, HKDC1, HLA-B, HLTF, HMGA1, HMGA2, HMGB1, HMGB2, HMGB3, HNF1A, HNF4A, HNRNPA0, HNRNPA1, HNRNPA1L2, HNRNPA2B1, HNRNPA3, HNRNPAB, HNRNPC, HNRNPCL1, HNRNPD, HNRNPDL,
HNRNPF, HNRNPH1, HNRNPH2, HNRNPH3, HNRNPK, HNRNPL, HNRNPLL, HNRNPM, HNRNPR, HNRNPU, HNRNPUL1, HNRNPUL2, HP1BP3, HPRT1, HPSE, HR, HRNR, HS2ST1, HSCB, HSD17B10, HSD17B4, HSD17B8, HSDL2, HSP90AA1, HSP90AA2P,
HSP90AB1, HSP90AB2P, HSP90B1, HSPA12A, HSPA1B, HSPA1L, HSPA4, HSPA4L, HSPA5, HSPA6, HSPA7, HSPA8, HSPA9, HSPB1, HSPD1, HSPE1, HSPH1, HTATSF1, HTR7, HTRA1, HUWE1, HYOU1, IARS1, ICAM1, IDS,
IFI16, IGF2BP1, IGF2BP2, IGF2BP3, IGF2R, IGHA1, IGHG1, IGHG2, IGHM, IGKC, IGKV1-5, IGSF8, IK, IKBKB, IKBKE, IKBKG, IL7R, ILF2, ILF3, ILK, IMMT, IMP3, IMPA1, IMPDH2, INPPL1,
INTS1, INTS12, INTS13, INTS3, INTS5, INTS6, IPO5, IPO7, IPO9, IQCB1, IQCH, IQGAP1, IQGAP2, IQGAP3, IQSEC1, IRGQ, IRS4, ISG20L2, IST1, ISY1, ITCH, ITGA4, ITGA5, ITGB1, ITGB4,
ITPR3, ITSN2, JUP, KANK2, KARS1, KAT2A, KATNAL2, KBTBD6, KCNAB1, KCNAB2, KCNH2, KCTD12, KDM1A, KEAP1, KHDRBS1, KHDRBS2, KHSRP, KIDINS220, KIF11, KIF21A, KIF27, KIF2A, KIF2C, KIF4A, KIFBP,
KIFC1, KLB, KLF16, KLHL12, KMT2D, KMT5C, KPNA1, KPNA2, KPNB1, KRI1, KRR1, KRT1, KRT10, KRT13, KRT14, KRT15, KRT16, KRT17, KRT18, KRT19, KRT2, KRT24, KRT27, KRT3, KRT31,
KRT33B, KRT35, KRT4, KRT5, KRT6A, KRT6B, KRT6C, KRT7, KRT71, KRT73, KRT75, KRT76, KRT77, KRT78, KRT8, KRT80, KRT82, KRT85, KRT9, KTI12, KTN1, KYAT3, L3MBTL3, LACTB, LAD1,
LAMA5, LAMB1, LAMB2, LANCL1, LARP1, LARP1B, LARP4, LARP4B, LARS1, LAS1L, LBR, LDHA, LDHAL6A, LDHB, LDLRAP1, LEO1, LETM2, LGALS1, LGALS3BP, LGALS7B, LGMN, LIG3, LIMA1, LIMS1, LIN28A,
LIN28B, LIN7A, LIN7C, LLGL1, LLGL2, LLPH, LMNA, LMNB1, LMO7, LONP1, LRP11, LRPPRC, LRRC1, LRRC15, LRRC40, LRRC47, LRRC59, LRRFIP2, LRRK2, LRWD1, LSG1, LSM1, LSM12, LSM14A, LSM14B,
LSM2, LSM3, LSM4, LSM6, LSM7, LTV1, LUC7L, LUC7L2, LUC7L3, LUZP1, LUZP2, LYAR, LYPLA1, LYPLA2, LYZ, MACF1, MACROD1, MACROH2A1, MAD1L1, MAGED2, MAGOH, MAGOHB, MAGT1, MAMDC2, MAP1A,
MAP1B, MAP1LC3A, MAP1LC3B, MAP1S, MAP2, MAP2K2, MAP2K3, MAP2K7, MAP3K1, MAP3K11, MAP3K14, MAP3K7, MAP4, MAP4K4, MAP7D1, MAPK1, MAPK13, MAPK14, MAPK3, MAPK8, MAPRE1, MARCKS, MARCKSL1, MARK1, MARK2,
MARK3, MARK4, MARS1, MAT2A, MATR3, MAZ, MBD3, MBNL1, MCCC1, MCCC2, MCF2L, MCM2, MCM3, MCM4, MCM5, MCM7, MDH2, MDM2, MDN1, ME2, MED1, MED12, MED13, MED14, MED16,
MED17, MED23, MED24, MED27, MED4, MELK, MEMO1, MEPCE, MET, METTL1, METTL13, METTL16, METTL17, MFAP2, MFAP4, MGME1, MGMT, MICU1, MICU2, MID1, MIDEAS, MIF, MKI67, MLEC, MLH1,
MLKL, MLLT1, MMP2, MMS19, MNDA, MOB1A, MOGS, MORF4L1, MORF4L2, MOV10, MPG, MPHOSPH10, MPO, MPP2, MPRIP, MRE11, MRM1, MRPL11, MRPL12, MRPL15, MRPL16, MRPL17, MRPL18, MRPL19, MRPL22,
MRPL23, MRPL40, MRPL41, MRPL43, MRPL44, MRPL45, MRPL48, MRPL9, MRPS11, MRPS12, MRPS14, MRPS15, MRPS16, MRPS17, MRPS18B, MRPS18C, MRPS2, MRPS21, MRPS22, MRPS23, MRPS26, MRPS27, MRPS28, MRPS31, MRPS34,
MRPS35, MRPS5, MRPS7, MRPS9, MRTO4, MSH2, MSH3, MSH5, MSH6, MSI2, MTA2, MTAP, MTDH, MTFMT, MTHFD1, MTHFD1L, MTHFD2, MTPN, MTREX, MVP, MYBBP1A, MYCBP2, MYH10, MYH11, MYH13,
MYH14, MYH2, MYH3, MYH4, MYH7, MYH7B, MYH9, MYL1, MYL12A, MYL3, MYL6, MYLK2, MYO15B, MYO18A, MYO1A, MYO1B, MYO1C, MYO1D, MYO3B, MYO6, MYOCD, NAA10, NAA15, NAA38, NACA,
NACC1, NAE1, NAP1L1, NAP1L4, NAPA, NARS1, NARS2, NASP, NAT1, NAT10, NBN, NBPF8, NBR1, NCAPD2, NCAPD3, NCAPG, NCAPH, NCBP1, NCLN, NCOA3, NCOA5, NCOA7, NCOR1, NCOR2, NDC80,
NDRG1, NDUFA2, NDUFB4, NDUFS1, NDUFS3, NEBL, NEDD1, NEDD4, NEDD8, NEFH, NEK1, NEK9, NELFA, NELFB, NELFCD, NELFE, NEXN, NFAT5, NFATC2IP, NFIC, NFKB1, NFKB2, NFKBIA, NHERF1, NIBAN2,
NIF3L1, NIP7, NIPBL, NIPSNAP1, NIPSNAP2, NISCH, NKAP, NKRF, NKTR, NME1, NME2, NME4, NMT1, NOA1, NOB1, NOC2L, NOC3L, NOC4L, NOL7, NOLC1, NOM1, NOMO2, NONO, NOP10, NOP14,
NOP16, NOP2, NOP53, NOP56, NOP58, NOP9, NOS2, NOTCH3, NPLOC4, NPM1, NQO1, NQO2, NR2C2, NR2F2, NR2F6, NRIP1, NSF, NSMAF, NSRP1, NSUN2, NSUN4, NSUN5, NTPCR, NUAK1, NUCLEOLIN,
NUDC, NUDT1, NUDT16, NUDT16L1, NUDT21, NUF2, NUFIP2, NUMA1, NUP107, NUP133, NUP153, NUP155, NUP160, NUP188, NUP205, NUP210, NUP214, NUP37, NUP88, NUP93, NUP98, NUSAP1, NXF1, OAT, OBSL1,
OFD1, OGDH, OLA1, ORC2, ORC3, OXSR1, P4HB, PABPC1, PABPC1L, PABPC3, PABPC4, PABPC5, PABPN1, PACS1, PAFAH1B3, PAICS, PAIP1, PAIP2, PAK1, PAK1IP1, PAK4, PAK5, PALM2AKAP2, PAN2, PARD3,
PARN, PARP1, PARP2, PARP4, PARVA, PARVB, PATL1, PAWR, PAXIP1, PBRM1, PBXIP1, PCBD1, PCBP1, PCBP2, PCBP3, PCCA, PCCB, PCF11, PCID2, PCK1, PCLO, PCM1, PCMT1, PCNA, PDCD1,
PDCD10, PDCD6, PDCD6IP, PDE4D, PDE4DIP, PDF, PDHA1, PDHB, PDIA3, PDIA4, PDIA6, PDLIM7, PDPK1, PDXK, PEBP1, PECR, PEF1, PEG10, PEG3, PELP1, PES1, PFDN2, PFKFB3, PFKL, PFKM,
PFKP, PFN1, PFN2, PGAM1, PGAM2, PGAM5, PGAP1, PGD, PGGT1B, PGK1, PGM3, PHB1, PHB2, PHF3, PHF5A, PHGDH, PHKA2, PHLDB3, PI4KA, PIAS1, PIAS2, PICALM, PIGK, PIK3C2A, PIK3CA,
PIK3CB, PIK3R1, PIK3R2, PIK3R3, PIK3R4, PIM1, PIN1, PIP, PIP4K2A, PKM, PKN1, PKN2, PKP1, PKP3, PLCD3, PLEC, PLK1, PLOD1, PLOD3, PLRG1, PLS3, PMM1, PMVK, PNKP, PNN,
PNO1, PNP, PNPLA6, POF1B, POFUT2, POGZ, POLB, POLD1, POLD2, POLD3, POLDIP2, POLDIP3, POLE, POLG, POLG2, POLR1A, POLR1B, POLR1C, POLR1D, POLR1E, POLR1F, POLR1G, POLR2A, POLR2B, POLR2C,
POLR2D, POLR2E, POLR2H, POLR2I, POLR3A, POLR3B, POLR3C, POLR3D, POLR3E, POLR3F, POLR3H, POLRMT, POM121, POP1, POP4, POP5, POTEE, POTEF, POTEKP, POU2F1, PPA1, PPIA, PPID, PPIE, PPIG,
PPIH, PPIL1, PPIL4, PPL, PPM1A, PPM1B, PPP1CA, PPP1CB, PPP1CC, PPP1R10, PPP1R12A, PPP1R9B, PPP2CA, PPP2R1A, PPP2R1B, PPP2R2B, PPP3CA, PPP3CB, PPP6R3, PPRC1, PPT1, PRDX1, PRDX2, PRDX3, PRDX4,
PRDX6, PREPL, PRH2, PRKAA1, PRKAA2, PRKAB1, PRKAB2, PRKACA, PRKAG1, PRKAG2, PRKAR1A, PRKAR1B, PRKAR2A, PRKAR2B, PRKCA, PRKCD, PRKCI, PRKCSH, PRKCZ, PRKD1, PRKDC, PRKG1, PRKRA, PRMT1, PRMT5,
PROSER2, PRP4K, PRPF19, PRPF3, PRPF31, PRPF38B, PRPF39, PRPF4, PRPF40A, PRPF6, PRPF8, PRPH, PRRC2A, PRRC2C, PSIP1, PSMA1, PSMA2, PSMA4, PSMA6, PSMA7, PSMB1, PSMB2, PSMB4, PSMB5, PSMC1,
PSMC2, PSMC3, PSMC4, PSMC5, PSMC6, PSMD1, PSMD11, PSMD12, PSMD13, PSMD2, PSMD3, PSMD4, PSMD5, PSMD6, PSMD9, PSME3, PSPC1, PTBP1, PTBP3, PTCD3, PTGES3, PTGS2, PTK2B, PTPN11, PTPN23,
PTRH1, PTRH2, PUF60, PUM1, PUM2, PUM3, PURA, PURB, PUS1, PUS7, PUS7L, PWP1, PYCR1, PYCR2, PYCR3, PYGB, PYGL, PYM1, QARS, QKI, QPCT, RAB10, RAB11FIP5, RAB13, RAB15,
RAB1A, RAB33B, RAB35, RAB39A, RAB3GAP2, RAB7A, RAC1, RAC2, RACGAP1, RACK1, RAD18, RAD21, RAD50, RAE1, RAI14, RALY, RAMAC, RAN, RANBP1, RANBP2, RANBP6, RANGAP1, RAP1B, RAP2B, RARS1,
RARS2, RASAL3, RASSF1, RASSF5, RAVER1, RB1, RBBP4, RBBP5, RBBP6, RBBP7, RBM10, RBM12, RBM12B, RBM14, RBM15, RBM15B, RBM17, RBM19, RBM22, RBM25, RBM26, RBM27, RBM28, RBM3, RBM34,
RBM39, RBM4, RBM42, RBM43, RBM45, RBM47, RBM4B, RBM8A, RBMS1, RBMX, RBMXL2, RBSN, RCBTB1, RCC1, RCC2, RCN2, RCOR1, RDX, RECQL, RELA, REPIN1, RFC1, RFC2, RFC3, RFC4,
RFC5, RHOT1, RHOT2, RIF1, RIMS2, RING1, RIOK1, RMDN3, RNASE3, RNASEH1, RNF149, RNF2, RNMT, RNPS1, RO60, ROCK2, RPA1, RPA2, RPA3, RPF2, RPL10, RPL10A, RPL10L, RPL11, RPL12,
RPL13, RPL13A, RPL13AP3, RPL14, RPL15, RPL17, RPL18, RPL18A, RPL19, RPL21, RPL22, RPL23, RPL23A, RPL24, RPL26, RPL26L1, RPL27, RPL27A, RPL28, RPL29, RPL3, RPL30, RPL31, RPL32, RPL34,
RPL35, RPL35A, RPL36, RPL36A, RPL36AL, RPL37, RPL37A, RPL38, RPL3L, RPL4, RPL5, RPL6, RPL7, RPL7A, RPL7L1, RPL8, RPLP0, RPLP1, RPLP2, RPN1, RPN2, RPP30, RPP38, RPS10, RPS11,
RPS12, RPS13, RPS14, RPS15, RPS15A, RPS16, RPS17, RPS18, RPS19, RPS19BP1, RPS2, RPS20, RPS21, RPS23, RPS24, RPS25, RPS26, RPS27, RPS27A, RPS27L, RPS28, RPS29, RPS3A, RPS4X, RPS4Y1,
RPS4Y2, RPS5, RPS6, RPS6KA1, RPS6KA3, RPS6KA4, RPS6KA6, RPS6KB2, RPS7, RPS8, RPS9, RPSA, RPTN, RPUSD2, RPUSD3, RRBP1, RRP1, RRP12, RRP1B, RRS1, RSL1D1, RTCA, RTCB, RTRAF, RUVBL1,
RUVBL2, RXRB, S100A10, S100A11, S100A16, S100A2, S100A6, S100A7, S100A8, S100A9, SACK1H, SAFB, SAFB2, SAG, SAMHD1, SAP18, SAR1B, SARS1, SART1, SART3, SATB1, SCAF1, SCAF11, SCAF4, SCAP,
SCD, SCIN, SCN1A, SCRIB, SCYL2, SDAD1, SDC3, SDCBP, SDHA, SDHB, SEC11A, SEC11C, SEC23A, SEC23B, SEC24A, SEC24B, SEC24C, SEC31A, SEC31B, SEC61A1, SEH1L, SEMG2, SENP3, SEPTIN2, SEPTIN7,
SEPTIN9, SERBP1, SERPINB12, SERPINB13, SERPINB2, SERPINB3, SERPINB4, SERPINH1, SET, SETX, SF1, SF3A1, SF3A2, SF3A3, SF3B1, SF3B2, SF3B3, SF3B4, SF3B5, SFMBT1, SFN, SFPQ, SFXN1, SGPL1, SHC1,
SHMT1, SHMT2, SHOC2, SHROOM3, SIK2, SIK3, SIN3A, SIPA1L2, SIRT1, SKIC3, SKIC8, SLC16A1, SLC16A3, SLC1A3, SLC25A1, SLC25A10, SLC25A11, SLC25A13, SLC25A22, SLC25A3, SLC25A31, SLC25A4, SLC25A5, SLC25A6, SLC27A2,
SLC27A4, SLC2A1, SLC3A2, SLC4A5, SLC7A6, SLFN5, SLIRP, SLK, SLTM, SLX9, SMAD6, SMAP1, SMARCA1, SMARCA2, SMARCA4, SMARCA5, SMARCAD1, SMARCAL1, SMARCB1, SMARCC1, SMARCC2, SMARCD1, SMARCE1, SMC1A, SMC2,
SMC3, SMC4, SMCHD1, SMN2, SMPD4, SMTN, SMU1, SMURF1, SMURF2, SND1, SNRNP200, SNRNP27, SNRNP40, SNRNP70, SNRPA, SNRPA1, SNRPB, SNRPB2, SNRPC, SNRPD1, SNRPD2, SNRPD3, SNRPE, SNRPF, SNRPG,
SNU13, SNUPN, SNW1, SNX3, SON, SOS1, SOX15, SOX9, SP1, SPATS2L, SPCS1, SPCS2, SPCS3, SPECC1, SPECC1L, SPG7, SPI1, SPIN1, SPIN3, SPINDOC, SPOUT1, SPR, SPRR1B, SPTA1, SPTAN1,
SPTBN1, SPTBN2, SPTLC1, SQSTM1, SREK1, SRI, SRM, SRP14, SRP19, SRP54, SRP68, SRP72, SRP9, SRPK1, SRPK2, SRPRA, SRPRB, SRPX, SRRM1, SRRM2, SRRT, SRSF1, SRSF10, SRSF11, SRSF12,
SRSF2, SRSF3, SRSF4, SRSF5, SRSF6, SRSF7, SRSF8, SRSF9, SSB, SSBP1, SSR1, SSR4, SSRP1, STAG1, STAT1, STAT5B, STAU1, STBD1, STIP1, STK10, STK3, STK31, STK33, STK38, STK4,
STMN1, STOM, STOML2, STON2, STRAP, STRBP, STT3A, SUB1, SUGT1, SUMO1, SUMO2, SUMO3, SUN2, SUPT16H, SUPT4H1, SUPT5H, SUPV3L1, SURF4, SURF6, SVIL, SYCP2, SYK, SYMPK, SYNCRIP, SYNE1,
SYNGAP1, SYNPO, TAB1, TAF1, TAF12, TAF15, TAF9, TAGLN2, TANK, TAOK1, TAOK2, TARBP2, TARDBP, TARS1, TARS2, TBC1D15, TBC1D2B, TBK1, TBKBP1, TBL1XR1, TBL2, TCEAL1, TCEANC2, TCERG1, TCF7L2,
TCOF1, TCP1, TDP1, TDRD5, TECR, TEFM, TENM3, TEX10, TF, TFAM, TFB2M, TFG, TFPI, TFRC, TGIF2LY, TGM1, TGM3, THAP11, THBS1, THOC1, THOC2, THOC6, THRAP3, THUMPD1, THYN1,
TIA1, TIAL1, TICAM2, TIMM13, TIMM50, TJP1, TJP2, TLN1, TMC1, TMED1, TMED10, TMED2, TMED7, TMED9, TMEM109, TMEM160, TMEM214, TMEM33, TMOD3, TMPO, TNFRSF1A, TNFRSF1B, TNIK, TNK1, TNK2,
TNKS, TNPO1, TNRC6B, TNXB, TOE1, TOGARAM1, TOMM34, TOP1, TOP2A, TOP2B, TOP3A, TOR1AIP1, TOX4, TP53, TP53BP1, TPI1, TPM1, TPM2, TPM3, TPM4, TPR, TRA2A, TRA2B, TRADD, TRAF1,
TRAF2, TRAP1, TRIM11, TRIM21, TRIM23, TRIM24, TRIM25, TRIM28, TRIM29, TRIM41, TRIM45, TRIM56, TRIP12, TRIP13, TRMT112, TRMT2A, TRMT6, TRMT61A, TRPV4, TRRAP, TRUB1, TSC2, TSG101, TSLIG2, TSLIG3A,
TSLIG3B, TSLIG3C, TSN, TSR1, TSR2, TTBK2, TTC21B, TTC9C, TTK, TTLL12, TTN, TUBA1A, TUBA1B, TUBA1C, TUBA3C, TUBA3E, TUBA4A, TUBA8, TUBB, TUBB1, TUBB2A, TUBB3, TUBB4A, TUBB4B, TUBB6,
TUBB8, TUBG1, TUBGCP2, TUBGCP3, TUBGCP4, TUFM, TUT4, TWF1, TXN, TXNL4B, TYMS, U2AF1, U2AF2, U2SURP, UACA, UBA1, UBA5, UBA52, UBAP2L, UBB, UBC, UBE2L3, UBE2M, UBE2N, UBE2NL,
UBE2O, UBE2Q1, UBE3C, UBL4A, UBL5, UBN1, UBR3, UBR4, UBR5, UBTF, UBXN6, UCHL5, UCK2, UFL1, UGDH, UHRF1, ULK3, UNC45A, UNC80, UPF1, UPF2, USP10, USP11, USP34, USP39,
USP42, USP48, USP7, USP9X, UTP14A, UTP18, UTP23, UTP3, UTRN, VAMP8, VAPA, VARS1, VARS2, VASP, VAV2, VAV3, VCAM1, VCL, VCP, VDAC1, VDAC2, VHL, VIM, VMAC, VPS33B,
VPS35, VPS41, VPS4A, VRK1, VSIG8, VTA1, VTN, WAPL, WASF1, WASF2, WBP2, WBP4, WDFY3, WDR1, WDR11, WDR18, WDR26, WDR33, WDR36, WDR45B, WDR48, WDR5, WDR6, WDR62, WDR77,
WEE1, WIZ, WNK4, WRN, WWP1, WWP2, XAB2, XPA, XPNPEP3, XPO1, XPO5, XPO6, XRCC1, XRCC5, XRCC6, XRN2, YAE1, YARS1, YARS2, YBEY, YBX1, YBX3, YES1, YLPM1, YME1L1,
YTHDC1, YTHDC2, YTHDF1, YTHDF2, YTHDF3, YWHAB, YWHAE, YWHAG, YWHAH, YWHAQ, YWHAZ, YY1, ZBED4, ZC2HC1A, ZC3H11A, ZC3H13, ZC3H14, ZC3H15, ZC3H18, ZC3H4, ZC3HAV1, ZC3HAV1L, ZCCHC3, ZCCHC8, ZFP91,
ZFR, ZNF148, ZNF207, ZNF300, ZNF326, ZNF346, ZNF510, ZNF512B, ZNF638, ZNF787, ZRANB2, ZSWIM9, ZYX
